ACTR2
Homo sapiens, miEAA, NPInter mature

microRNAs (111):
- hsa-miR-1-3p
- hsa-miR-101-3p
- hsa-miR-106b-3p
- hsa-miR-1184
- hsa-miR-1236-3p
- hsa-miR-1237-3p
- hsa-miR-1246
- hsa-miR-125b-2-3p
- hsa-miR-1278
- hsa-miR-1283
- hsa-miR-1290
- hsa-miR-132-3p
- hsa-miR-135b-3p
- hsa-miR-138-2-3p
- hsa-miR-142-3p
- hsa-miR-145-3p
- hsa-miR-148b-3p
- hsa-miR-151a-3p
- hsa-miR-16-2-3p
- hsa-miR-181a-2-3p
- hsa-miR-182-3p
- hsa-miR-186-3p
- hsa-miR-188-3p
- hsa-miR-195-3p
- hsa-miR-196a-3p
- hsa-miR-2053
- hsa-miR-206
- hsa-miR-20b-3p
- hsa-miR-2115-3p
- hsa-miR-212-3p
- hsa-miR-219a-1-3p
- hsa-miR-221-3p
- hsa-miR-222-3p
- hsa-miR-224-3p
- hsa-miR-26b-3p
- hsa-miR-29a-3p
- hsa-miR-3065-3p
- hsa-miR-3126-3p
- hsa-miR-3143
- hsa-miR-3144-3p
- hsa-miR-3148
- hsa-miR-3162-5p
- hsa-miR-3163
- hsa-miR-3169
- hsa-miR-3171
- hsa-miR-3180-3p
- hsa-miR-3187-3p
- hsa-miR-3191-3p
- hsa-miR-32-3p
- hsa-miR-320a-3p
- hsa-miR-320b
- hsa-miR-320c
- hsa-miR-320d
- hsa-miR-365a-3p
- hsa-miR-369-3p
- hsa-miR-371a-3p
- hsa-miR-373-3p
- hsa-miR-374a-3p
- hsa-miR-374b-3p
- hsa-miR-4254
- hsa-miR-4261
- hsa-miR-4263
- hsa-miR-4282
- hsa-miR-4294
- hsa-miR-4308
- hsa-miR-4326
- hsa-miR-449b-3p
- hsa-miR-452-3p
- hsa-miR-488-3p
- hsa-miR-495-3p
- hsa-miR-499a-3p
- hsa-miR-501-3p
- hsa-miR-508-3p
- hsa-miR-513a-3p
- hsa-miR-513c-5p
- hsa-miR-514b-3p
- hsa-miR-518a-3p
- hsa-miR-518b
- hsa-miR-518c-3p
- hsa-miR-518d-3p
- hsa-miR-518f-3p
- hsa-miR-522-3p
- hsa-miR-541-3p
- hsa-miR-544b
- hsa-miR-545-3p
- hsa-miR-548c-3p
- hsa-miR-548d-3p
- hsa-miR-548k
- hsa-miR-548s
- hsa-miR-548u
- hsa-miR-549a-3p
- hsa-miR-551b-3p
- hsa-miR-561-3p
- hsa-miR-576-3p
- hsa-miR-586
- hsa-miR-588
- hsa-miR-590-3p
- hsa-miR-605-5p
- hsa-miR-607
- hsa-miR-616-3p
- hsa-miR-624-3p
- hsa-miR-630
- hsa-miR-655-3p
- hsa-miR-656-3p
- hsa-miR-7-1-3p
- hsa-miR-7-2-3p
- hsa-miR-9-3p
- hsa-miR-93-3p
- hsa-miR-942-5p
- hsa-miR-943
- hsa-miR-96-3p
